Set: ZFP91 human tf ARCHS4 coexpression
Species: Homo sapiens
Database: Enrichr library ARCHS4 TFs Coexp
Set type: genes whose expression correlates most with the named gene across public RNA-seq samples
Resource: http://amp.pharm.mssm.edu/archs4

Genes (299):
ABCC1, ABL1, ACIN1, ACTN4, ACTR2, ADAM9, ADIPOR2, AGFG1, AHCTF1, AHNAK, AKT1, ANKRD52, ANLN, AP2B1, APH1A, ARFGEF2, ARHGAP35, ARHGDIA, ARHGEF2, ASXL1, ASXL2, ATP11B, ATP13A3, ATP1A1, ATP2A2,
ATXN1L, ATXN2L, ATXN7L3, BAG6, BAZ2A, BIVM-ERCC5, BLTP2, BPNT2, BRD2, BTBD1, CAB39, CALR, CANX, CAPN2, CAPNS1, CAPRIN1, CARM1, CAST, CCAR2, CCNY, CDC42BPB, CDK12, CDV3, CENPB, CHD3,
CHD4, CHMP4B, CLPTM1L, CLTC, CLUH, CMTR1, CNOT1, COPA, CPSF7, CPT1A, CRTAP, CTNND1, DDX17, DDX21, DDX3X, DDX42, DHX38, DHX9, DIAPH1, DIP2B, DLST, DNAJC13, DYNC1H1, ECPAS, EEF2,
EFR3A, EIF3A, EIF3B, EIF4B, EIF4G1, EIF4H, ERBIN, ERGIC1, ESYT2, ETF1, FAM120A, FAM168B, FAM199X, FBRS, FLII, FLNA, FOSL2, FUBP3, GALNT2, GANAB, GATAD2A, GBF1, GCN1, GLYR1, GNA13,
GNB1, GNG12, GTF3C1, HCFC1, HDGF, HDLBP, HECTD1, HIRA, HMGXB3, HNRNPL, HNRNPU, HNRNPUL1, HNRNPUL2, HNRNPUL2-BSCL2, HSP90B1, HTT, HUWE1, HYOU1, IARS2, ICE1, ILRUN, INCENP, INPPL1, IPO7, IQGAP1,
IRAK1, ISY1-RAB43, ITGB1, ITPR3, ITPRID2, JOSD1, KDM2A, KDM3B, KDM5C, KHNYN, KHSRP, KIF13A, KIF1C, KLF13, KPNB1, KTN1, LARP1, LASP1, LDB1, LMNB1, LMNB2, MAP4, MAPKAP1, MAPKAPK2, MBD2,
MCM3AP, MED13, MED13L, MEF2D, MFN2, MGAT4B, MGAT5, MINK1, MKI67, MLEC, MPRIP, MSN, MTA2, MTDH, MTOR, MTPN, MYH9, MYO1C, MYOF, NAA50, NACC1, NCAPD2, NDST1, NFE2L1, NOMO1,
NOP14, NOP9, NOTCH2, NR1D2, NSD2, NSUN2, NUFIP2, NUP153, NUP188, NUP205, OGDH, OPA1, OSBP, OXSR1, P4HB, PABPC4, PAK2, PALM2AKAP2, PATL1, PCNX3, PCYT1A, PDS5A, PI4K2B, PICALM, PIEZO1,
PIP5K1A, PKM, POFUT1, POM121, PPP3R1, PPP6R1, PPTC7, PRKDC, PRPF19, PRPF8, PRRC2A, PSMD3, PSME4, PTBP1, PTP4A2, PTPN11, PURB, RAB35, RAB5B, RAD21, RALGAPB, RANBP2, RCOR1, RNF169, RPS6KA4,
SEC16A, SEC24C, SEC61A1, SENP3, SEPTIN9, SETD7, SF1, SF3A1, SFPQ, SLC39A7, SLC4A2, SLC7A1, SLK, SMAD3, SMCR8, SMG5, SMG7, SND1, SNRNP200, SP1, SP3, SRRM2, SSRP1, STK24, STRN,
SUPT6H, SZRD1, TAF15, TAOK2, TASOR2, TEAD1, TEX261, TFDP1, TGOLN2, TLN1, TM9SF3, TNPO1, TOPBP1, TPM4, TRAPPC10, TRIO, TRIP12, TRRAP, TXNRD1, U2AF2, UBE2Q1, UBE2Z, UBE3C, UBP1, UBQLN1,
UBR4, UBR5, UBTF, UGGT1, UHMK1, UPF1, USP12, USP19, USP24, USP7, WDR1, WDR26, WDR82, WNK1, XPOT, YAP1, YBX1, YKT6, YWHAG, ZC3H7B, ZDHHC20, ZDHHC5, ZDHHC7, ZNF664
